Disease: gallbladder carcinoma
Species: Drosophila melanogaster
Database: Alliance of Genome Resources disease annotations
Description: A gallbladder cancer that has material basis in abnormally proliferating cells derives from epithelial cells.
Identifier: DOID:4948
Synonyms: cancer of the gallbladder; carcinoma of gallbladder
Parent terms: is a carcinoma; is a gallbladder cancer
Child terms with annotated genes: gallbladder adenocarcinoma (9); adenosquamous gallbladder carcinoma (2)
Evidence codes: IEA electronic annotation

Associated genes (12):
- Arp3 (Actin-related protein 3): marker via orthology, IEA based on ACTR3 (Hsa)
- CG4332 (uncharacterized protein): implicated via orthology, IEA based on CLPTM1L (Hsa)
- CG6873 (uncharacterized protein): marker via orthology, IEA based on CFL1 (Hsa)
- Diap1 (Death-associated inhibitor of apoptosis 1): marker via orthology, IEA based on BIRC3 (Hsa)
- Diap2 (Death-associated inhibitor of apoptosis 2): marker via orthology, IEA based on BIRC3 (Hsa)
- Gpxl (Glutathione peroxidase-like): marker via orthology, IEA based on GPX3 (Hsa)
- hyd (hyperplastic discs): implicated via orthology, IEA based on UBR5 (Hsa)
- ptc (patched): marker via orthology, IEA based on PTCH1 (Hsa)
- pyd (polychaetoid): marker via orthology, IEA based on TJP1 (Hsa)
- Rac1 (Rac1): marker via orthology, IEA based on RAC1 (Hsa)
- Rac2 (Rac2): marker via orthology, IEA based on RAC1 (Hsa)
- tsr (twinstar): marker via orthology, IEA based on CFL1 (Hsa)

Further genes annotated to more specific terms (9):
Cdk1, Ddr, Acer, Ance-2, Ance-4, Ance-3, smal, Ance, Ance-5
